# SMARCB1 (SWI/SNF related BAF chromatin remodeling complex subunit B1) (part 1 of 7)

Organism: Homo sapiens
Source: GTRD 20.06
Method: at least one ChIP-seq meta-cluster of the factor in the promoter, -1000 to +100 bp from the transcription start site

Bound genes (18494):
CYYR1, ENSG00000229766, ZNF503-AS1, SNORD13, NR2F1-AS1, AGBL3, GTF3C2, SPG11, ENSG00000165121, SMIM2-AS1, ENSG00000258982, ZXDC, BTG2, SF1, GNE, ZNF692, P2RY2, ENSG00000272172, MIR548AL, NFS1, NR2C1, MYH10, FOXL1, NIT1, CLPP,
TAPT1-AS1, PSMD13, GRAMD1A, ELFN2, SPMAP1, ENSG00000227383, RUVBL1, BBS7, SEPSECS, SLC25A24, RBM6, YAE1-DT, HDHD2, AC010913.1, ADAM9, C1RL, TXNRD1-AS1, FPGT-TNNI3K, SETBP1, ENSG00000174840, MTERF3, HHAT, UVRAG, TPMT, RN7SL525P,
TYW2, LIMCH1, ARFGEF2, DIS3L2, SPA17, STX16, TNIP2, SPAG4, PTBP2, CEP55, ATP5MF-PTCD1, SNX25, CHST8, AL023693.1, ATP5MK, PRTFDC1, RAB3IL1, EEF1B2, GMEB2, STX18, ZNF526, ENSG00000230198, PPP2R3A, KLHL41, SOWAHA,
LONRF3, PPP1R3E, THAP9, CEP70, EDIL3, EPHX1, SNAI3-AS1, ENSG00000180071, SWT1, RNF126, MCF2L2, LINC02265, AC015936.2, NKAPD1, CTSA, CRYBG3, ENSG00000271380, DIS3L, ENSG00000259171, DNAH6, ENSG00000219491, GPATCH3, SASH1, HEATR5A, ENSG00000251670,
EGLN2, ANKRD37, HEATR1, ERGIC2, NDST1, ENSG00000260352, DNAJC2, PIGO, GPC2, STK40, BLOC1S5-TXNDC5, ABHD15, SELL, LINC03122, CHD4, TRIAP1, LINC02774, POLR2H, POLR2I, LIMD1, LINC03235, DNM2, CLDND1-AS1, RFC2, TMEM97P1,
CHMP5, ENSG00000267858, MSANTD2, ZNF641, STT3A-AS1, YAP1-DT, PPP2CB, ENSG00000225407, SMCO4, ASIC3, AC051649.1, MIR3611, AC138207.4, RPS27L, AMOTL2, MTHFSD, SECISBP2, CTBP1-DT, FOXRED2, KCNE5, PRKAR2A-AS1, SLC1A1, SLC12A2, ENSG00000145075, RBBP6,
AL731577.2, FOSL2, AR, ENSG00000280333, NRDE2, GABRB3, ENSG00000204709, ENSG00000256377, TAF8, DEPDC7, TRBV12-2, AC026471.4, PLA2G2A, FLJ13224, AC078846.1, ZSCAN12, HEXB, RAMP2, C8orf82, GSG1L, CYP3A43, MOCS1, IGSF10, EPC1-AS1, ENSG00000156273,
FASTKD3, PANX1, GREM1, TRAF2, SLAIN1, RPL21, TMEM69, SLC16A9, OBI1-AS1, KLHL10, ALKBH3, CAMSAP2, NUP153, ENSG00000255234, TEC, GCNT2, SCAF8, NEDD4, PRKRIP1, GREM2, MED13, CCN2, SEPHS1, ANXA2R-AS1, ENSG00000267598,
ENSG00000272822, EEF1A1P35, JUP, ODC1, SEC14L2, DMRTA2, DUSP4, RNU6-1324P, RMDN2, SAMD11, CNN2, BNC2-AS1, MYC, UBIAD1, ENSG00000279407, ENSG00000250692, MMS22L, SLC39A13, SNHG20, PFAS, FGFRL1, RBM17, ENDOD1, SIRAL2, LRP1,
GPR176-DT, AL132655.3, DPP9, DNAJC11, AP005137.2, IP6K1, SERGEF, SOX9-AS1, GSTA4, UBLCP1, MTFR2, ENSG00000227543, ENSG00000213036, C1D, PPCDC, XBP1, LOC105373496, AC010973.2, ENSG00000267676, LINC01482, MORC3, PRR35, PWP1, THTPA, FAM78A,
DRG1, ENSG00000278863, ENSG00000171570, RNA5SP241, TTLL4, FAHD1, DERA, B3GLCT, DRC1, CLDN16, ENSG00000267699, TMEM50B, ZNF865, SUMO3, SNAPC4, CD99P1, COPZ2, NT5C2, CENPF, TNFRSF10B-AS1, RABGAP1L-AS1, TRAF3, USP4, SEPTIN7P2, SPEN,
MARVELD1, ENSG00000283619, LBHD2, ENSG00000249650, EDN2, ENSG00000248235, PGBD1, ENSG00000234678, ACSL5, SFRP2, UEVLD, AC023669.1, HMGN1P33, MYRIP, LOC100505942, RBPJ, EZH2, PEX1, DNPEP-AS1, FGD1, NUCB1, PGPEP1, RBM12, AC093523.1, MARCHF6,
SETD3, HMMR, MAST2, SMPD3, RGS7, EPS8L2, ZNF200, AL583722.1, BTNL12P, ENSG00000274330, CCDC117, TRIM6, FGFR1, DUSP22, ENSG00000226386, VPS13A, ENSG00000249846, AP001619.1, SACK1D, FARP2, AL023803.3, LINC02800, OLFML2A, GABRA5, ZNF574,
CCDC186, LRRC9, RPL7AP8, TMEM265, KALRN, ENSG00000235790, ZSWIM7, RASA2-IT1, RNU6-554P, ENSG00000259709, KIF11, AC106795.3, MIR4466, RASAL2, HIBADH, CERS6-AS1, ENSG00000279809, HLTF-AS1, RBPMS-AS1, PIGBOS1, LOC124907880, ZNF572, IFNGR2, AP001267.1, CYP1B1,
GALNT1, AMN1, TYK2, AC107074.1, INPP5A, SDHAF3, ENSG00000230500, PPP4R3B, RPRM, ANKRD18B, AC022098.4, RAMAC, RAB40C, PTPRD-DT, LINC03050, VAMP7, ARPP19, CCAR2, CNTLN, ACVR1C, ENSG00000261595, LMAN1, AGA, MVB12B, ZNF48,
LRRFIP2, LSM10, NXPH3, RNF167, FAM53A, FAM41C, AL162412.1, TRMT9B, NPM1, ZFP91, TTYH2, TRMT10A, ENSG00000236617, EEF2K, CLTC, EHD4, ANKRD31, PPDPF, ENSG00000230337, SSX2IP, ENSG00000272139, MTMR7, S100Z, NEK10, NBPF12,
ART5, RNA5SP207, PLEKHH3, ZFYVE1, LOC100652758, FAP, ERCC8, PNRC1-DT, PIWIL4, ENSG00000239332, MAP4K3-DT, BICD1, ENSG00000251583, THPO, ZSWIM9, CIB2, SLC25A44, CLNK, AC091271.1, PJA2, SUSD3, RPS2, CNOT4, ZNF670-ZNF695, ZFYVE16,
CDK5, NEURL1, ENSG00000268744, ENSG00000197692, AC010761.5, GNL1, C17orf75, ZNF215, BUB1, PDE3A, NUDCD3, AC113398.2, AC005837.4, DGCR2, SLC12A9, EML5, LOC124900372, INTS3, ATP6V1B1-AS1, NQO1-DT, ENSG00000271576, UBQLN1, INSR, TBKBP1, ANKRD36B,
ZNF783, RMND1, GNG2, WNT7B, SNORD45C, EIF4ENIF1, ENSG00000260430, EPHA2, CLYBL, TRIM23, RCN1, AKAP13, GPAT4, SLC52A1, KCTD13, LARP1, SNORA57, SERPINH1, ENSG00000259023, MIMS2, MST1, IRAK4, MACROD1, ENSG00000279691, TUSC3,
ENSG00000267334, UBE2J2, ITGB1, SLC16A5, ERICH1, LNCATV, SRXN1, ALKBH8, LRP2BP, SYNPO2, SNCAIP-AS3, TMPRSS6, THAP7-AS1, GAS2, ACKR2, LINC03146, BIRC3, FAM169BP, TIGD5, ENSG00000277867, ERCC5, LGALS3, NDUFAF5, LINC02609, SGCD,
SYNGR2, SYNM, MCIDAS, BNIPL, TUBB, ENSG00000271849, ICAM1, NABP1, TMBIM6, PECR, IRF2, HCRTR1, GLB1L2, ZMPSTE24, UMODL1, DSTN, ENSG00000255339, SRA1, XPNPEP1, NUB1, GDI1, CEP135, PIP4K2B, TVP23C, GTF2H1,
TUT1, ABHD12, FOXP2, PIP4K2C, XNDC1N, IPO9, ISCA1, ZNF621, CMTR1, MESD, ARL15, MACROD2, ANKS6, AL512488.1, FLT4, RNF39, CCDC171, DCUN1D5, ELOVL2-AS1, TFEB, RNA5SP160, KCNQ2, LINC02026, SREBF1, ENSG00000258446,
TPRA1, GSX1, ATP6V0A2, APBB3, VRK2, MTPN, NUDCD1, SORT1, KCNT2, PTPN3, SS18L1, ARHGAP22, AQP3, ENSG00000235285, KIFC1, ZNF382, DDN, HS3ST3A1, PRDM5, ZNG1E, YTHDC1, ENSG00000252850, NADK, CKAP5, AL162231.2,
FBXO11, MIR378D2HG, PDXP-DT, TIMMDC1, GEMIN4, ABCC3, LOC105374780, ENSG00000269303, RPL17P41, B3GALNT1, NSUN4, TMEM37, AL080276.2, BMP8A, C1QTNF3, SLC25A18, TNPO2, AC024028.1, SYTL5, ENSG00000280138, TCEANC, ENSG00000220204, PRH1, CCDC77, CEACAM1,
PAK3, TMEM170B, PCSK5, ACVR1, NEK11, ADGB-DT, AC013480.1, RNVU1-31, L3HYPDH, LINC02615, MIR6508, SLC25A4, MZT1, GPC1-AS1, ADPGK-AS1, TACO1, PRR36, HDAC4-AS1, ART3, ATL3, MKRN2, FAM111A, ITGB8, ARHGDIA, CSNK2A1,
TERC, LOC124903750, GOLGA2P5, CPA4, MIR6821, ENSG00000246877, ZFX-AS1, SFXN4, ZNF232-AS1, TP53BP1, AC126773.6, LOC105372165, ETNK2, ENSG00000273654, CDH7, LEMD1, NEUROG2, EFCAB14-AS1, ENSG00000277602, TBC1D1, SLC48A1, RHOJ, CLDND1, TMEM33, TMEM198,
SRSF9, ENSG00000260944, CARHSP1-DT, PAMR1, TNS2-AS1, SMAD5, ACVRL1, GOSR1, ZNF837, ENSG00000273066, SLC25A3, VARS1, AC016257.1, ENSG00000204060, ENSG00000260519, SMIM32, SP4, ADAMTS7P4, LOC124900425, UBE2D2, PLSCR3, ACSL4, WDR55, MATCAP1, IFT46,
SDS, ATP13A3, ARTN, FGFR2, LINC00467, SCPEP1, AL157400.3, EGILA, RNF44, MRPL4, H2AC12, CCDC112, BCAT1, ENSG00000258741, PARVB, MPP3, PHF21B, RPS20, PSMD12, TMEM42, CYP2R1, ARPC4-TTLL3, TMUB1, AC021242.3, ENSG00000245526,
ENSG00000225880, LINC01315, MADCAM1, TEF, ENSG00000223799, LAMC2, MEG3, TMSB4XP4, LINC02901, GOLGA7, AC019131.1, KCNQ4, PLXNB2, GNPTG, ENSG00000265028, AC079305.3, CCDC6, IKBKB-DT, SLC35G2, H2AX, ENSG00000226756, LEF1, AC093152.1, GUSBP11, NUDCD2,
RPS6KA1, ENSG00000256987, MRM2, CDC40, MR1, EID1, COPB2, TXNDC17, MIOS, MINAR1, AC123595.2, ZBTB26, CDKN2B-AS1, ENSG00000251131, EXOSC5, STAT1, VAPB, MTMR4, GUCY1A2, WDFY1, SDF4, PSME2P3, RNVU1-14, ENSG00000225978, SDHAF2,
PRPF39-DT, PIK3R3, HIST1H3B, ZNF22-AS1, CDK12, RNVU1-6, EPHX2, LINC00364, AC120114.2, WEE1, PDCD11, SNTB1, ENSG00000234282, PPTC7, GDNF, AC008443.4, CLDN14-AS1, SNRNP40, AC025280.1, ENSG00000244619, ELMOD1, PI4KB, MLPH, ENSG00000245958, MYEOV,
RNA5SP180, CCZ1P1, GPR108, BCL7A, PRPF40A, LOC127814295, MPIG6B, CLCC1, ENSG00000279283, AL137060.3, LOC102723701, AC087388.1, LHB, COQ7, ENSG00000271430, ZNG1A, AGPS, ARIH2, ZDHHC8BP, HSD11B2, ABCA15P, AKR1A1, ADAMTS1, UCK2, GRAMD4,
ENSG00000283321, AC064805.1, ENSG00000204429, DUSP10, HRAS, LARGE1-AS1, CC2D2B, NCOA7-AS1, ADORA2B, H4C1, ENSG00000259826, STK38L, SGTB, HMGA2, ST3GAL3, MXRA8, RHBDF2, CCHCR1, AC002456.1, DNAJC16, INKA2, AHSA2P, LZTFL1, PLEKHA5, TRIM8,
CST3, HES7, PRDM8, SLC2A9-AS1, INTS12, TMEM158, ENSG00000248275, ZSCAN23, FBXO24, CTDSP1, SEMA7A, PPIF, TMEM97, ENSG00000249852, ATP2C1, SNRPE, RPL37A, POFUT1, ENSG00000258568, TNXB, AC015802.4, UBE2Q1, MOGAT1, ENSG00000214900, PHF11,
RBBP4, NEU1, PUS7L, COMMD6, AL583839.1, SLC5A4-AS1, NKX6-1, ENSG00000228667, SMCHD1, HASPIN, TOE1, LINC01690, EIF5A, HSPE1-MOB4, APPBP2, SMIM10L2A, SPATA17, GPI, TMEM138, TMEM234, PDE4C, ADGRL1-AS1, LAS1L, MIR762, AC012055.1,
PGM2, TNK1, CCT3, ZNF438, AL137802.2, ENSG00000235013, OAZ2, PCYT1B, MTMR9LP, TMEM255B, TBC1D19, AC130343.2, AC145124.1, AL162386.2, TLDC2, ENSG00000273167, AC096920.1, SUCLA2-AS1, RARS1, TMBIM4, LOC124905176, ZNF18, TOR1B, CC2D2A, FDPS,
MVD, TRPC4, RPA1, NDUFB4, GTF2IRD1, KIF2C, SMCR8, TMEM17, HECW2-AS1, ERI2, SUN2, GON7, ANP32E, TMEM171, GPRC5A, LOC388282, PIAS2, ENSG00000262294, ECI1, ENSG00000227038, LYPLA1, HGH1, MRPS24, CCDC80, LRRTM2,
LINC00847, ZNF514, ENSG00000272277, CRYGEP, ENSG00000225510, DEF6, PLA2G4C, SAMD15, GOLM1, ACAD8, TWF2-DT, ENSG00000226239, STARD10, NRBP1, BORCS8, OTX2, SNORD1C, DDX51, TMEM183A, COX6CP7, FPGS, ALOX12B, WWC3, GMPPB, ARSK,
ZNF790-AS1, DCAF8, CNPPD1, SNORD2, AC009133.4, AC011445.2, FYCO1, TAGAP-AS1, RNF24, ENSG00000261348, HDAC7, LRRC8C-DT, NAV1, ENSG00000259641, ACSL6, AC239799.1, METTL5, ZNRF2, DCLK2, PLGRKT, LOC107985792, ACSL1, ADAT2, IRX6, PI4K2A,
CLPSL2, TTC28, NIPAL3, BCL9L, RBM34, ENSG00000146147, FKRP, CDH23, ENSG00000228322, METTL21A, PTPRD, NUTF2P6, ENSG00000260450, RASGEF1C, KRTAP3-1, ENSG00000197182, ARL14EPL, AC069148.1, AC010654.1, HOOK1, ENSG00000250727, GPAM, LOC105372705, KDELR3, DDHD1-DT,
NUDT4, NLE1, SORBS3, ENSG00000185960, PON2, PRRX1, DECR1, ACTN1-DT, MIR302A, ENSG00000261606, RTRAF, MCFD2, CAPNS1, TAF13, IMPA2, PIM1, KIAA0319, PIGH, HNRNPC, ENSG00000264860, SURF1, ISY1, KPNA1, ENSG00000256372, AC009951.5,
ENSG00000267561, ACP2, AKR1C3, RNU1-38P, WASHC5, INPP5B, KLHL6-AS1, ARL3, HSBP1, ENSG00000280187, ENSA, PRPF8, NPM3, PSMB8, SMARCAD1, TM2D3, ZDHHC21, OFD1, ENSG00000272086, CASP7, RPP40, ADCY8, WDR62, LAMB2, ENSG00000232104,
TLE1, RABGGTB, TUBGCP6, NCKAP1, RCOR1, CD83, RABIF, ACTN3, PSMD10, RBM15B, C1QTNF1, PRXL2B, ZNF268, DYNLRB1, TNFRSF10D, AC010336.1, RMP24, PIMREG, RNVU1-28, WFDC13, CADM4, DNAJA3, AL161757.2, ENSG00000227702, ENSG00000279539,
LOC124900637, RNU6-1106P, ENSG00000282682, NR4A2, FCGRT, MAN2B2, LOC101927608, ITGA4, AC087280.2, IRF7, HDGFL3, TRA2B, MKRN1, ENSG00000253959, SNORD58B, HMGN1, CACNA2D3, RNF175, ENSG00000258404, MTMR9, DPH7, DCTD, LINC03015, PRSS22, EVX1-AS,
PRELID2, SH3RF3, PRXL2A, ESM1, PTBP3, TPRX1, HTR7P1, ENSG00000259215, NUP155, TMEM116, AL445490.1, SMIM10, TEX261, AFF3, FAU, AL008635.1, ENSG00000254692, SEPTIN4-AS1, TCEA1, SVBP, DOCK7, SIGMAR1, KANSL1, WNT2B, ENSG00000279663,
MEGF8, IL12A, TXNL4B, FAM43A, ABCC4, CALU, ENSG00000272346, GNB1-DT, ADGRF3, ENSG00000260213, RNF2, NOTCH2P1, ACD, RPS7, NPTXR, PTK6, DDIT4, MIR4536-1, RTKN, NUP188, UBE2A, TPCN1, LINC02454, ATRX, NVL,
IRS2, ZNF710, DLX4, EXOC7, RPL7AP82, RIBC2, TMEM70, ENSG00000279641, PBX1-AS1, TAS2R7, LOC100421259, ACBD7, C11orf24, CDRT15P3, SEC11C, LINC01465, AC112220.2, ENSG00000228293, EPN1, TRAV13-2, LOC107986277, EDN1, ZNF358, RNU7-65P, SLC22A17,
AC005703.1, AP000769.2, ENDOU, KIF21A, CEP57, ALG5, MAPKAPK5, CRPPA-AS1, SAXO3, ATP9A, ARHGEF18, ENSG00000229582, L1CAM, MSL3, PGGT1B, MAGED2, MXD3, AC095057.2, C3orf80, TAMM41, CFAP100, EXOC6B, AC005224.1, CCDC148, EIF2B3,
ENSG00000249421, EOLA2-DT, AC110285.6, MYO1C, SLC25A43, PTGR1, SLC10A3, ALDH2, KCTD6, ZNF790, ARHGAP6, ESCO1, PCYT1A, SNCB, HEBP2, RBM15, RHOQ, TBC1D31, PTK2B, ANO9, RN7SL624P, IFITM1, CXXC4, ESD, ID2,
LINC01116, RNA5SP85, IFI30, NUCLEOLIN, TRIM46, FTH1, TATDN3, DSN1, HMGCL, TSEN34, RGS7BP, SLC43A1, CNOT6, ATP8A2, CGNL1, ENSG00000227014, TPBG, RPH3A, CCDC196, LINC00327, TTK, TOB1-AS1, ENSG00000253102, ENSG00000258633, BBIP1,
PNCK, SF3B3, PTER, TSPAN6, CLEC2A, AUTS2, PLEKHG1, AC147651.3, SERPINB6, SRRM1, NRM, PREX1, CBARP, LINC00112, RIPK2, DEPDC4, ACTR5, PCBP2, ENSG00000251322, SETX, TSLIG2, ENSG00000271959, CCL26, TDRD3, FGF22,
AC126696.1, PLCG1, PASK, CHKB-DT, ARMC7, ENSG00000260608, MRPL45, AL031666.3, FICD, DNAJC25, AL360182.2, ATOH8, LINC01888, MDC1, ZCCHC18, ENSG00000282996, ITGB7, COL4A3, GATB, SH3PXD2A, ENKUR, SLC35F3, AC015849.2, ARB2A, LLPH-DT,
TCTN3, ENSG00000272438, THOC7-AS1, AL590714.1, FBXW5, ENSG00000260669, DCTN5, MT-ND4, ENSG00000214145, VWA8, RORA-AS1, HES5, AC026401.1, SNORA13, LEMD1-AS1, ENSG00000279069, AL020996.1, PNMA1, IRAG1-AS1, AXDND1, ZNF277, ENSG00000252211, CPNE7, MACROH2A2, DCBLD1,
TRNP1, MCRIP2, TMEM243, CDC42BPA, HDAC1, GOSR2, FHOD1, SIN3B, DRC10, CRBN, TRGV9, NET1, LPP-AS2, QTMAN-AS1, SNORD15A, HOXA10, EME2, LINC01816, EHF, ARHGEF3, TMEM267, PPP1R3C, ADCK1, PDGFB, TRPT1,
TRBV13, NSL1, PPIG, ADGRL2, RNF141, MIER3, ENSG00000278013, ARID5A, GRK5, CCNK, MMP15, AL049594.1, KCTD16, ABL2, DAAM1, CMAHP, DBIL5P, MRPL46, RABGAP1L-DT, LINC03014, KIZ, RUSC1-AS1, RPL13, C10orf88B, ENSG00000228512,
TMEM263, MRPL11, TIMP1, AL158152.2, TTLL1, H2AC21, LINC02643, AL163953.1, TIMM29, PDLIM3, TUBE1, CEP19, AC084706.1, PITPNM2, TTYH1, GET4, RAB27B, MLXIPL, LINC01159, ENSG00000258566, C8G, SH3TC1, MSL1, RPL26, SEMA4B,
RANBP10, ANKRD17-DT, LOC105369187, FLT1, RALA, HS6ST2, TMSB10, CCDC14, ENSG00000267174, PRR25, COPG2, ENSG00000140650, BCL11B, MIR3939, MTLN, ITGA7, ENSG00000151327, MIR6892, SAAL1, RHOT1, MIR4470, BBS7-DT, WDR59, CASC2, ANXA4,
AC104564.5, WDR83, EPS15L1, AC073896.4, AL390835.1, ACP3, SNORD27, LOC124901619, ENSG00000225979, CDCP1, ENSG00000272969, B3GALT4, AC120024.1, SNORD93, TPM2, IFT22, MLLT10, SEC61G-DT, GVQW3, ENSG00000263293, AC009093.4, ANKRD1, CCS, ENSG00000224032, ENSG00000272195,
ENSG00000234685, LRRC47, MIR5695, ROMO1, UBE3C, IMPA1, ATP2B1-AS1, AC092653.1, RACGAP1, RNU1-75P, LOC101928446, PACRG-AS1, ARHGEF38, HUS1, ATP6V0C, MADD, AC026202.3, MED14, RRBP1, ACSS3, ENSG00000267654, TVP23C-CDRT4, ZNF778, ENSG00000275674, TAF11,
IRAK1BP1, SATB1, CSTF1, MRFAP1L1, SFPQ, C8orf44, PIK3R1, IQSEC1, HESX1, MAFB, KLHDC3, SEZ6, FGD6, ZNF217, KIF20A, COG2, HOXC8, CNOT11, BRMS1, THAP5, TNFRSF19, CCDC144CP, EIF3L, MRPL21, LOC101929269,
LOC124904769, MPP7, XKR8, AC026202.2, FASTKD1, AC016773.1, GFAP, STX5-DT, IFT74, ATP5MJ, AL162311.3, IPPK, ACAN, NUMA1, MX1, TLR4, SBF1, AP001453.1, ZFAND3-DT, NXT2, AKIRIN1, SOCS2-AS1, THUMPD3, ENSG00000260927, BCAS1,
LINC00355, JAM3, LINC01730, RGS5, KHK, USH1C, SMIM20, ERCC6L2-AS1, STEEP1, SNHG4, ENSG00000280050, ADAM29, MB, ADARB2, SHC4, MYADM, EFHD2, CSF1, TTC6, LTA4H, TUBB2A, TOMM20L, Z98752.4, MASCRNA, R3HDM1,
CFAP36, FAM131C, FHIP2A, PDIA6, ENSG00000229647, NAGLU, CKAP4, RPL7P3, FMC1-LUC7L2, LSR, CFAP53, AL049780.2, PANK2, AC010201.1, DLX1, PRKD3, ENSG00000280417, ROBO1, STAT3, AK7, CAPN5, RAD1, CD83P1, METTL1, ANGPTL1,
CERCAM, POLR1H, ENSG00000236333, TMEM210, RNU5A-8P, ENSG00000263709, KLHDC10, TSPAN10, NKIRAS1, ENSG00000259088, CPEB2-DT, TMEM218, ENSG00000279983, POT1, ENSG00000271714, ENSG00000269026, RPL15, BMPR1B, NUP214, PARPBP, UBE3D, HSCB, AGL, SENP2, MIR4710,
AL157813.1, ENSG00000269403, TGFBR2, MED13L, LPCAT4, ALKBH6, MCF2L, RPEL1, CTXN2, ZW10, TMEM127, NT5C3B, ASF1A, LOC124904695, ARHGEF26, HMBS, OPRL1, MTA2, COX14, ICAM4-AS1, CEP97, WWP1-AS1, LOC729732, ELL, ANKAR,
ENSG00000253917, LINC01271, NRL, HSP90AB1, ENSG00000237298, NCAPD3, FGF9, ENSG00000259404, ENSG00000258677, KGD4, RPS27A, AC104825.1, ATP6V0D1-DT, AC005324.5, LRP2, CEP112, CPNE8, SNRPA1, TRIM4, KAZALD1-DT, HIGD2B, TTC1, MIF4GD, STYXL1, TRIR,
CIRBP-AS1, MRPL49, MAPK1, ENSG00000275646, QKI, TLR1, SREK1, PCLAF, TEAD1, RBM26-AS1, LINC00937, ENSG00000247699, ENSG00000235501, LOC105372988, PRLHR, SPATS2L, AC124067.4, EBF4, GADD45A, ZNF785, MBLAC2, TMPO, MLH1, CIBAR1, ENSG00000237864,
AF241728.1, CKAP2, DLAT, AC096745.2, SANBR, ENSG00000261485, EXOSC6, PPEF1, SURF2, KLHL35, CORO1B, ZNF19, ZNF767P, LPGAT1, ENSG00000277112, PLEKHA8, CDKL2, ERCC1, TRIM24, FIRRM, LINC-PINT, TUT7, ZNF688, ENSG00000271784, CBX6,
NT5DC2, SNHG8, MTRFR, AVEN, MIR31HG, FUT9, AC008115.3, SYTL3, CFL2, CD72, ZKSCAN4, NADSYN1, FAN1, GRIN3B, ENSG00000273734, AC092611.2, TTC21A, ENSG00000259784, PPP3R1, MT-CO1, CLASRP, NENF, RPUSD1, EME1, PGK1,
AC087164.1, PHEX, ANKHD1-EIF4EBP3, CTDSPL2, AC093677.2, PTDSS1, RNF152, HIF1AN, RGS9, S100A14, BAHCC1, AHSA1, FUT3, CASKIN1, HMCN1, LARP7, ZNF747-DT, ENSG00000256206, LYRM1, TEX38, SEMA6C, AL356859.1, HADHB, LOC124900268, DYNLT1,
KIF17, KPTN, ENSG00000280671, MISO1, CAVIN3, ENSG00000270177, SSR4, CHSY3, DENR, KNL1, ENSG00000280151, CACNG8, NEURL1B, ICMT-DT, ZNF563, LINC02613, PWWP3A, ME2, GGT1, MIR320A, CHST14, GABPB2, CMTR2, CPNE3, BCL2L2,
SLC25A11, RALB, FAM76B, ATP23, UPRT, TTC31, PSMD7, TACC3, TNS3, LINC01780, C3orf52, SAT1, TMEM39A, SCN8A, LBR, PRH1-PRR4, PSMB2, SCUBE1, TMEM272, REXO4, EIF2AK3, NRROS, CHML, GATAD1, MIR4422HG,
EFNA5, SLC25A14, CFAP74, POLR3E, CHMP2B, PLXNA4, PARP12, AC144450.1, EDEM3, RNA5SP155, THOC6, CENPI, MTMR3, DDX11L10, CAGE1, C5AR2, INPP4B, YTHDF1, SELENOF, GREM1-AS1, CBLL1-AS1, HNF4A, ENSG00000269921, RSPH14, POC1A,
FOLR1, DOK4, PRKAR2A, SFRP5, RPS4X, AL450992.1, LAMTOR5-AS1, NPY1R, KAT2B, PRDM2, MIER1, RAPGEFL1, B2M, ZDHHC6, AC008764.6, UBXN8, ARHGAP29-AS1, PSIP1, LINC01293, ZBTB34, STX17, LOC105371240, COASY, ZBTB10, FXR1,
CMPK2, ENSG00000253227, AP000936.1, SLC44A1, TIRAP-AS1, KCNC1, LINC01011, PPA2, JPT2, SFRP4, AK1, SLU7, ENSG00000253455, ENSG00000267179, ENTPD1-AS1, FBXO22, ENSG00000253320, SHTN1, SOWAHC, ATG16L1, CAMK2G, SGMS2, UQCC4, LINC01978, PLEC,
TUB, CFAP418, CDK5R2, ENSG00000258529, ENSG00000259348, ORC3, ADAMTS14, YIPF7, ENSG00000231169, RBBP8NL, GXYLT1P5, ATP6V0A1, RAB27A, ZYX, IFT43, LYPD6B, AP006295.1, DENND5B, AOPEP, SFTPA2, MSMP, LINC01192, LINC00161, NBN, SART3,
RANBP17, LRRC78P, ENSG00000279430, VPS4B, TPI1P2, SAXO4, YPEL5, ANP32B, XKRX, TXNDC5, GCLC, TRBJ2-1, LINC02642, WDR33, ENSG00000227482, ENSG00000277511, PRIMA1, PRKCZ, MAPK4, CYP46A1, SNORD43, DHDH, C6orf47, NUP62, TMEM120B,
DDX24, PVT1, PCP4L1, MVP, ZNF823, RNF215, ARSJ, MIR5087, ZCCHC9, ENSG00000280054, AL136131.3, MIR6781, ZNF282, FBXW9, THRB, SH2D6, BAHD1, CWF19L2, ENSG00000218976, POGK, C2orf15, SPATA6L, RIMOC1, ENSG00000180867, NBPF9,
LINC01931, MIF, FOXJ3, EED, IGDCC4, AC092143.2, PATL1-DT, ENSG00000232117, CRYZL2P-SEC16B, ENSG00000264834, TRIM21, SBDSP1, AL357078.1, C22orf15, ENSG00000214289, GLT8D1, AL021578.1, NEMF, P2RX1, TIGD3, AIRE, ENSG00000225760, ALDOA, ZNF850, SPICE1,
MFAP2, MIR6784, AC026785.3, MAP3K3, DDX19B, Z93241.1, CELF4, LOC105372710, ZNF768, SMC1B, ABHD18, UBA2, HES4, ETNK1-DT, RNU6-777P, ENSG00000273004, IL6, LOC124903931, LINC01562, ENSG00000279160, HDAC10, CD2AP, PHACTR4, WDR45, EFNA1,
ACTL6A, ENSG00000237831, IFI6, RFX4, PIP4K2A, CTNNBL1, NOS1AP, CCDC28B, ENSG00000226965, PEX5L, ADAMTSL3, MRNIP-DT, GGNBP2, EARS2, PFKFB3, ENSG00000228903, AGRN, AL352984.1, ARID4B, BEST1, CD46P1, TMEM68, SNHG7, ARMCX3, RAD17,
ENSG00000270504, LINC03009, SS18, CWC25, RAP1A, MYO3A, C1QBP, AL121761.1, SLC19A2, CDC14B, AP003550.1, ACTR3C, AC100778.3, AC080188.1, AC245140.2, MIR1302-3, LOC101927588, TBCCD1, KPNA3, MBOAT1, MIR3199-2, INTS2, C9, B3GNT2, PDE6D,
SLC35B2, TNFRSF10C, RBCK1, ATP13A5, ENSG00000279673, EVA1A-AS, GOPC, TADA2B, ENSG00000236773, EVI5L, RNU6-418P, FAM219A, ENSG00000225185, SCUBE1-AS1, ENSG00000283549, AC100871.2, SUCLA2, RPP30, ZNF385B, ENSG00000280160, ENSG00000255916, SPRED1, BID, HBEGF, H3-3A,
AL118522.1, ADAR, SNORA50C, GGTLC1, ARHGAP5, LINC01619, MAN1A2, RNA5SP107, C15orf40, TRAPPC2L, MIRLET7A2, TAS2R1, MAP1LC3B, SLC35F1, ADAMTS6, RN7SK, GPD1L, ENSG00000125695, ZNF571, NUP205, SETD5, GPHN, NAV3, SRPX2, SDHAP3,
PLEKHG2, GPR180, SEC14L5, ENSG00000276418, SLC38A4-AS1, DNAJC4, RBAK-RBAKDN, GDPD3, RARG, HHEX, MSANTD3, ST6GAL2, ATF6-DT, MON1B, TRIM27, ANKRD24, MKKS, NAGK, TTC7A, WDR20, PIN4, GSTK1, WDR75, RNU6-559P, METTL25B,
NDUFS1, ODF2L, ENSG00000269038, ENSG00000273189, SPIN3, FAM50B, USP46-DT, UXT-AS1, ZNF12, ZNF827, OOSP1P1, ENSG00000259155, ENSG00000215900, CMYA5, POPDC3, COP1, ZNF236-DT, RIF1, KLHDC8A, POLR1A, PLEKHA7, ENSG00000253549, LINC00689, MTF2, PPP2R5CP,
AKAP12, UPP1, TRAPPC13, TSLIG1, TUFM, NUDT14, RCAN1, MSTO1, RBM5, SRRM2, ZNF558, CCDC126, EFEMP1, AC243773.2, IL17RC, RBMS1, BCORL1, NRXN2, TTC9C, MT-CYB, LRP4-AS1, BTAF1, LYRM2, ENSG00000267001, AL121944.1,
COX4I1, NTMT1, ZNF629, IQCK, N4BP2, SNX18, CD151, ISG20, SCN2A, JPH2, ENSG00000271741, PROSER1, ENSG00000229088, SCARB1, ENSG00000188280, OGFOD1, MYO5B, NR2E1, AC121338.1, H2AC13, ENSG00000227245, WDR37, FBXO7, CDC45, TEX2,
FLJ30679, PRSS23, CAMK2N1, NAPG, CT62, SVIP, ARHGEF7, ASB15, MCM8, CDH11, NDUFV2, MTRF1, F12, GSTZ1, ENSG00000227515, EPAS1, GJC1, PKIB, LRRC52-AS1, ZNF829, ENSG00000249967, RAB11FIP3, LZTR1, IFI35, TMEM63B,
ARCN1, FLYWCH1, ZNF112, CENATAC, ICA1L, ZNHIT6, RNU6-748P, EOLA2, RSF1, CCDC12, RNF14, MRPL10, TGFB1, CXCL2, SUPT4H1, STC1, ENSG00000256196, MRPS30, ELMO3, ARID1B, R3HDM2, ENSG00000267261, VWA5A, ZNF250, AL356488.2,
PPFIA3, EMP1, ENSG00000241143, CD37, GANC, DIAPH2-AS1, AC090617.2, CABIN1, RAG2, DCTN6, MEF2C-AS1, DDB1, GLA, SLCO1C1, ASPH, MAPT, HDIP1, MIR3926-2, ENSG00000267135, CD82, SLC2A13, TGFBR1, ATP8B1-AS1, CD320, AC069503.1,
LRRC46, AC108693.2, DOK5, OTUB1, DCXR-DT, ZNF773, SEPTIN7P9, NDUFB9, PURB, ACOT2, PVALB, TAF1A-AS1, ENSG00000233868, ARHGAP45, MRM1, GCNT3, P2RX5, TEX13D, LINC00506, ENSG00000260657, PPP1CA, DNM3, TOP2B, DNAI4, ENSG00000257303,
MRPS31P5, SLIT3, ENSG00000276670, ENSG00000227248, KCNK10, IKBKG, HSPB6, JPH3, CYB561, NSA2, GLMP, SMPD4, CLASP1, ENSG00000262304, CHMP1A, PRKCQ-AS1, NDUFA3, ZNF503, SIRT1, PBXIP1, ZEB2, AC026124.2, RPL27, ENSG00000216519, BUD31,
KCNH5, STK32B, TYSND1, ENSG00000259685, C15orf61, PLAA, ZNF397, MBD1, ATG4C, AQP1, CCDC74A, ING2-DT, SLC34A1, S100A6, AP1B1, MICAL3, CCL7, PCIF1, AREL1, TENT5C, ETF1, MEX3A, ATF1, PDP1, ABCC9,
BMS1, AC009163.7, UTP6, PIAS4, WDR41, PIM3, ZBTB5, LETM1, ZNF383, CLDN1, ODAD2, SPOP, HMGB1, PHC3, SERPINE1, RGS6, AL357078.2, NUDT21, ENSG00000257808, PHF7, ENSG00000242242, PPIL6, SQLE, ST3GAL5, TEP1,
DENND5B-AS1, GLTC1, FAM86EP, ENSG00000213536, B4GAT1-DT, ANXA1, DMPK, ENSG00000261884, CCDC140, SRD5A3, MRPL37, ARMC8, MRPS28, ENSG00000275693, GCM2, SORBS2, CCT4, LOC124900179, IPMK, SLCO4C1, SYT4, LRRK2, EXOSC3, ENSG00000184012, TUSC2,
CDCA5, CACNA1A, INTS6-AS1, ENSG00000268858, BFSP1, NMBR, MIDN, IDUA, PLEKHG4B, AP005329.3, ARSG, CDH13-AS2, ENSG00000282840, AC008543.5, TSPEAR-AS1, YIPF5, RRP15, SLC7A5P1, ITPR2, USP30, KARS1, AKAP8L, AC073508.3, ZSCAN25, GCLM,
CREBBP, LOXL2-AS1, GGTA1, UQCRBP2, ZNF614, ENSG00000264300, AL122125.1, AC005912.2, DSE, TPK1, MSRB1, P3H3, SPAG17, TICAM2, ITGA3, MIR6737, KCNG3, CDC42SE1, RPL21P93, LINC01664, STXBP5, RAB39A, ENSG00000166848, AL139099.1, AC027801.3,
REX1BD, TNFAIP1, AC004825.2, DNAJC3-DT, RNY1P10, SPIRE2, XKR5, SLC46A2, NEMP1, NR2F2, ELP2, MIR550A2, RSPH9, FAM220A, LCP1, ZNF81, ENSG00000279393, CHILL1, RRP1, SACS, MROH5, ENSG00000237004, RPS6KA2, RPS18, TMOD1,
TBC1D9B, RRAS, A2M-AS1, GNB5, TOP2A, STEAP2-AS1, DCTN2, WDR4, ARHGEF25, ATP5MC2, NPY2R, MDFI, ENSG00000158747, SNORD59A, FBXO33, DCAF8-DT, DRG2, XPNPEP3, ST7-OT4, TRAC, DPH3, ENSG00000274732, RND1, DACT3, SNORA26,
RPS13P6, RBM45, ZNF552, SDSL, TOP1MT, C9orf152, TSNAX-DISC1, MAP2K3, H2AC6, MIR181D, DDX10, SENP1, COPS5, ENSG00000257489, OVOS2P, NR1D2, LINC02846, UBA1, AC139149.1, HERPUD2, AC084116.1, LOC124905013, ZFP57, DUSP23, AL161421.1,
EIPR1, LAGE3, NAPA, LRRC36, AC022034.4, GGH, TNFSF9, PGBD2, BMPR1A, ASCC3, RPLP1, SLC38A2-AS1, ISYNA1, DNAJB13, AC092265.1, CDS1, ACAD10, RTN4RL2, HLX-AS1, OPN3, AC145285.3, SMIM31, ENSG00000255443, THAP2, PIGP,
TAX1BP3, LINC02518, LINC02408, AC010319.3, ZNF184, ARFGAP2, FRG1JP, MIR3124, COL13A1, GDAP1, NDUFB3, LINC02733, UNC5A, EFCAB14, AL137784.2, U2SURP, AC078850.2, AC010883.1, LYPLA2, BRAT1, PDE4DIP, TIAM1-AS1, PPM1L, RHBG, ROR1-AS1,
RPL39, ENSG00000279306, PLAC1, ERCC2, AL663074.1, AL160408.4, KCNN2, EDC3, LINC02236, POMGNT1, PTGR3, AL592430.2, FOXP4-AS1, LASP1, ENSG00000244300, ENSG00000242816, ALG10, CNP, HSPA4, B4GALNT2, HS6ST1, LRRC37A5P, NOC3L, RPS5P5, CCR3,
SPC25, WHRN, AP006287.2, CEMP1, AIRIM, DYNC1LI2-DT, CYBC1, PCGF5, AL592295.4, CHCHD6, ASL, DPP3, PRSS27, ACOX1, CLN3, ENSG00000227799, SGO2, ENSG00000249519, AC112907.3, AP000944.1, WDR77, FMN1, CEP290, SPRYD7, ENSG00000260170,
MIR4477A, ZNF214, CDCA8, LINC02909, SRBD1, KCNC3, ATP13A2, ZFHX3, MMP14, SLC36A4, ENSG00000263682, CORO7, HACE1, LINC01144, ENSG00000227295, HECW1, ENSG00000268173, MANF, MAPK13, SRFBP1, ENSG00000267036, LOC284788, SLC9B1, ENSG00000273432, WNT3
